Theiler's murine encephalomyeltits virus GDVII: curated Gene Ontology annotations
Source: UniProt-GOA
Evidence codes: ISS sequence or structural similarity

symbiont-mediated activation of host autophagy (biological process, GO:0039520)
- P08545 (Genome polyprotein): involved in, ISS

symbiont-mediated suppression of host mRNA export from nucleus (biological process, GO:0039522)
- P08545: involved in, ISS

host cell cytoplasmic vesicle membrane (cellular component, GO:0044162)
- P08545: located in, ISS
